Staphylococcus Plastid RNA polymerase beta (Stap-coc rpoB)
Therapeutic Target Database, successful target

Gene: Stap-coc rpoB
Synonyms: Transcriptase beta chain; RpoB; RNAP beta subunit; RNA polymerase beta subunit; DNA-directed RNA polymerase beta chain
Class: Kinase
EC number: EC 2.7.7.6
Function: DNA-dependent RNA polymerase catalyzes the transcription of DNA into RNA using the four ribonucleoside triphosphates as substrates.

Drugs by highest clinical status
Approved: Rifamycin (modulator)
Investigative: Tagetitoxin (inhibitor); Myxopyronin B (inhibitor)
